Organism: Xenopus tropicalis
Source: Alliance of Genome Resources disease annotations
Evidence codes: IEA electronic annotation

Associated genes (1):
- il10 (interleukin 10): marker via orthology, IEA based on IL10 (Hsa)

Disease: ocular tuberculosis
A tuberculosis that is located in some eye, has material basis in Mycobacterium tuberculosis, and has symptom inflamed eyes.
Identifier: DOID:0070344
Synonyms: ocular tuberculoses
Parent terms: is a tuberculosis; is a Bacterial Eye Infections
